# focal or diffuse nonepidermolytic palmoplantar keratoderma

Organism: Rattus norvegicus
Source: Alliance of Genome Resources disease annotations
Evidence codes: IEA electronic annotation

A nonepidermolytic palmoplantar keratoderma characterized by focal or diffuse palmoplantar keratodermas with minor or absent nail changes that has material basis in heterozygous mutation in the KRT6C gene on chromosome 12q13.13.

Associated genes (4):
- Krt6a (keratin 6A): implicated via orthology, IEA based on KRT6C (Hsa)
- Krt6c (keratin 6c): implicated via orthology, IEA based on KRT6C (Hsa)
- LOC102553726 (keratin, type II cytoskeletal 6A-like): implicated via orthology, IEA based on KRT6C (Hsa)
- LOC120093742 (keratin, type II cytoskeletal 6A-like): implicated via orthology, IEA based on KRT6C (Hsa)

Identifier: DOID:0111710
Synonyms: autosomal dominant focal non-epidermolytic palmoplantar keratoderma with plantar blistering; PPKNEFD
Parent terms: is a nonepidermolytic palmoplantar keratoderma; is a autosomal dominant disease
